Skin progenitor, Skin
Mus musculus, CellMarker 2.0

Papers: Cell-by-Cell Deconstruction of Stem Cell Niches. Cell stem cell 2020 (PMID 32619515)
Tissue: Skin
Condition: normal

Marker genes (1):
- Lgr6 (leucine-rich repeat-containing G protein-coupled receptor 6): review (PMID 32619515)
